Organism: Homo sapiens
Source: Enrichr library ARCHS4 TFs Coexp
Set type: genes whose expression correlates most with the named gene across public RNA-seq samples
Resource: http://amp.pharm.mssm.edu/archs4

Genes (299):
ABI2, AC004980.10, AC105402.2, AC138645.2, ACRV1, ADD2, AFDN, AGAP3, AKAP9, AKT3, AL132640.1, ALG1L2, AMD1P4, AMER2, ANKRD20A18P, ANKRD36, ANKRD36B, AP000347.4, APBA2, APC2, APLP1, APOL5, ARG2, ARHGAP33, ARHGEF25,
ARHGEF7, ARHGEF9, ARK2C, ARMCX7P, ASTN1, ATAT1, ATP5MKP1, ATP8A2, AUTS2, B3GALT6, B4GALNT1, BEND5, BEX2, BICD1, BNIP3P1, BRF1, BRSK2, BTBD8, C14orf132, C19orf12, C20orf202, CABYR, CACNA1E, CACNB3, CACNG8,
CADM3, CAMK2N2, CASK, CC2D1A, CCDC184, CCDC28B, CCNK, CELF3, CELF5, CEP131, CHRNA7, CHST8, CLIP3, CNIH2, CRMP1, CTA-215D11.4, CTB-159G17.3, CTB-95D12.1, CTC-444N24.9, CTD-2561J22.3, CTTNBP2, DAGLA, DCLK2, DCX, DDAH2,
DLGAP4, DPF1, DPYSL3, DPYSL4, DPYSL5, DRC5, DSTNP2, DTX3, EBF2, EFR3B, EFS, EIF3KP1, ELAVL3, ENOX1, ENTREP2, EPB41L1, EPHB2, FAAH, FAM161B, FAM171A1, FAM171A2, FAM177A1, FAM219A, FEZ1, FHP1,
FIMP1, FSD1, FXYD6, GABBR2, GALNT16, GAP43, GDAP1L1, GDF11, GDI1, GFOD2, GLIS2, GNAO1, GNAZ, GNRHR2, GPC2, GPHN, GPR19, GPR61, GPSM1, GRIA1, GRIK2, GS1-531I17.3, H3-3A, HCRTR2, HDAC6,
HMGB1P28, HSPA14, IARS2P1, IGKV1D-17, INA, ITSN1, KALRN, KCNQ4, KIF3C, KIF5C, KLC1, L1CAM, LEMD1, LHFPL4, LIN7A, LMO3, LRRC49, LRRC7, LSAMP, LSM3P3, LUZP2, MAB21L2, MAGED4B, MAP1B, MAP2,
MAP6, MAPT, MATCAP1, MDGA1, MLLT11, MLYCD, MPP3, MRPS10P1, MSRB2, MVK, MYO6, NACAD, NCAM1, NCKAP5, NDUFB1P2, NEK5, NELL2, NFASC, NFIA, NFKBIL1, NGRN, NLGN2, NLGN3, NREP, NRN1,
NSG2, NSUN7, PABPC1L2B, PACS2, PAK5, PARP6, PCBP4, PCGF2, PHF21B, PI4KAP2, PIANP, PIK3R3, PIP4K2B, PKN3, PLPPR5, POLR2MP1, PRP4K, PTPRO, RACK1, RALGPS1, REEP2, RGS12, RGS17, RHOXF1, RIT2,
RP1-6P5.2, RP1-76C18.1, RP11-1046B16.1, RP11-106D4.3, RP11-147K6.1, RP11-157D18.2, RP11-15J10.8, RP11-22C11.1, RP11-316E14.2, RP11-341N2.5, RP11-364B14.3, RP11-44M6.3, RP11-483G21.3, RP11-494M8.1, RP11-57B24.1, RP11-768G7.1, RP11-83M16.1, RP11-851M3.1, RP11-864J10.2, RP11-959F10.5, RP3-399J4.2, RP4-535B20.2, RP4-591B8.2, RP5-1099D15.1, RP5-1115A15.2,
RP5-882O7.1, RPL17P1, RPL17P25, RPL21P41, RPL31P41, RPL31P61, RPL38P3, RPL7AP60, RPL7P55, RPL9P28, RPS15AP24, RPS15AP38, RPS3AP40, RTF1, RTKN, RTN1, RUNX1T1, SBK1, SCAMP5, SCN3A, SCN3B, SCN7A, SCN8A, SEPTIN3, SEZ6,
SEZ6L2, SHC2, SIX3, SLC22A17, SMARCD3, SOBP, SOX12, SRGAP1, SRGAP3, SRPK2P1, SSBP3, STMN3, STMN4, SV2A, SYP, SYT11, TARBP1, TBC1D30, TCAF1, TCEA1P4, TCEAL2, TFAP2B, TLCD3B, TLCD5, TMEM130,
TMEM35A, TMEM59L, TNRC6C, TPSG1, TTC3, TTC9B, TUBA1A, TUBB2B, UBA52P7, UCHL1, ULK4, VSTM2B, WASHC1, WHR1, YJEFN3, YWHAEP5, YWHAQ, ZACN, ZFHX2, ZFHX4, ZFP91-CNTF, ZNF644, ZNF804A, ZNF853

Set: SLC26A10 human tf ARCHS4 coexpression
